Gene set: hsa-miR-4664-3p
Species: Homo sapiens
Database: Enrichr library TargetScan microRNA 2017
Set type: predicted targets of a microRNA
Resource: http://www.targetscan.org/

Genes (447):
ABHD2 ABLIM2 ACAD8 ACSS2 ADARB2 ADCY3 ADCY7 ADGRE2 ADH6 ADRA1D AFG2A AGBL4 AGK AK4 AKR1C2 AMMECR1 AMZ1 ANAPC2 ANO6 APBB2 AQP3 AREL1 ARFRP1 ARHGAP35 ARHGEF7
ARID1B ARNT2 ASXL3 ATG2B ATG4A ATP1A1 ATXN3 BBC3 BET1 BMERB1 BMF BMP8A BMPR2 BNIP5 BORCS5 BRD3 C11orf52 C11orf87 C18orf32 C19orf48P C19orf53 C1orf198 C20orf203 C5 C6orf120
C8orf82 CABP4 CACNA1C CACNA2D4 CACNG2 CADM3 CAMK2N2 CAMKK2 CAPN6 CBL CCDC140 CCDC3 CCND1 CCNF CD2BP2 CD53 CDCP1 CDK2AP2 CDK5R2 CENPO CEP63 CLCN7 CLDN5 CLIC6 CMTM4
CMTM7 CNDP2 CNOT6L CNP CNPY1 CNTN4 COG5 COL1A1 COL23A1 COMMD6 CORO2A CPD CREBRF CRTC1 CTBP1 CTC1 CTDSP2 CTIF CTSV CUX1 CYP39A1 DCAF4L2 DCLK3 DDX31 DDX46
DGKZ DHX33 DLX1 DNAAF5 DNAH11 DNAJC6 DNASE1L1 DOCK3 DVL1 DYRK2 EFHC1 EFNA1 EFNB3 EGR3 ELAPOR1 ELF5 ELOVL4 EMB ENTPD1 ERCC6L2 ERN1 ETF1 ETS1 EVA1A EXOSC10
EYA1 FAF2 FAM169BP FAXDC2 FBXO46 FBXW2 FCHSD1 FECH FGF11 FGFR3 FHOD1 FOXP2 FTSJ1 FUNDC2 GALNT16 GAS7 GBGT1 GGACT GGPS1 GGT6 GHSR GIGYF2 GLG1 GLI2 GOLGA3
GOLT1B GP2 GREM2 GRIA4 GRIN2A H2AC6 HAND2 HECTD3 HHIPL1 HMG20B HOXB4 HPCA HPCAL4 HRAS IER5 IFFO2 IL17RE IMPG2 INF2 INPPL1 INSIG1 IRAK2 ISG15 ISOC2 ITIH6
KAAG1 KANSL1 KANSL3 KBTBD11 KCMF1 KCNA6 KIF1B KLF10 KLF12 KLF13 KLF14 KLF3 KLHL36 KLHL6 KLLN KMO KRT40 KRTAP5-10 KRTAP5-11 LASP1 LINC02693 LINC02694 LINC02872 LMO4 LRP10
LRP12 LRPAP1 LSM5 MACO1 MAPDA MAPRE3 MARCO MBNL1 MCC MCUR1 MED13L METTL16 MFAP1 MGRN1 MICAL3 MIR646HG MLC1 MLEC MLLT1 MMP17 MMP25 MN1 MOB3A MPRIP MPV17L2
MSI1 MTUS2 MYO15A NACAD NANOS1 NCOA4 NCS1 NDOR1 NDRG1 NDST1 NHSL1 NID1 NKD1 NKX2-4 NLE1 NRBF2 NRGN NRN1 NRXN2 NUDT16 NXPH4 ORMDL1 OSBP2 OTUB2 OTUD3
OTUD6A OTUD7A OTUD7B P2RX5 P4HB PABIR1 PAGR1 PAK6 PAPPA PCMTD2 PCSK1 PDE4DIP PEDS1-UBE2V1 PHETA1 PHF14 PHLDA1 PHLDB3 PINK1 PITPNA PLA2G4F PLXNB3 POTEE POTEF PPHLN1 PPP1R17
PPP1R3B PPP2R5E PRDM1 PRIMA1 PRKCA PRKCB PRLR PROZ PRR14L PRR23A PRR23C PRSS8 PSAPL1 PSME3 PTPN2 QKI QPRT RAB3B RAB6A RAB6C RAPGEF1 RAPGEF2 RASGRF1 RIMS1 RIMS4
RNF213 RNF40 RNF7 RPL27A RPRM RPS19BP1 RTL6 S1PR1 S1PR2 S1PR3 SACK1C SAPCD2 SBK1 SCAMP1 SCAMP4 SCRT2 SEC14L1 SEC14L2 SEMA5A SEPTIN11 SERPINH1 SGCD SGCG SH3BP1 SH3BP4
SH3RF1 SKP1 SLAIN2 SLC25A15 SLC25A21 SLC25A33 SLC25A37 SLC29A4 SLC39A7 SLC6A20 SMG6 SMOC2 SMURF1 SNX19 SNX29 SNX30 SOX14 SP1 SPRY4 SPTBN4 SPTSSB SRD5A2 ST8SIA1 ST8SIA2 STIMATE
STRA6 SYNDIG1 SZT2 TACSTD2 TBC1D28 TBC1D5 TBCE TBX15 TBX5 TEF TGFB1I1 THBS2 TIRAP TLE3 TLL2 TMCO4 TMED5 TMEM106A TMEM120B TMEM185B TMEM201 TMEM217 TMEM255A TMEM42 TMEM88
TMEM92 TMIE TMTC2 TNFAIP3 TOR1AIP2 TP53I11 TPH2 TPK1 TPPP TRAM1 TRAM2 TRAPPC11 TRAPPC3 TRDMT1 TRIM24 TRIM9 TRIP13 TSN TTLL4 TTYH3 TUBAL3 TVP23A TXK TXNDC17 UBE2J2
UBE2V1 UBR7 UPF2 USP25 USP6NL UTP15 VASN VGF VIPR2 VIT WASF2 WDR5 WDR5B WDR7 WDR76 WIPF2 WIPI1 WNK1 WNT5A WNT8B WWTR1 XYLT1 YAP1 YTHDC1 YWHAB
ZBED1 ZBTB10 ZDHHC18 ZDHHC2 ZFC3H1 ZFP41 ZMIZ1 ZNF213 ZNF3 ZNF317 ZNF341 ZNF517 ZNF555 ZNF585A ZNF605 ZNF609 ZNF618 ZNF710 ZNF827 ZNF83 ZNF831 ZNF837
